simple cuboidal epithelium
Danio rerio, ZFIN single-gene phenotypes, by affected structure or process

Unilaminar epithelium that consists of a single layer of cuboidal cells.

Identifier: ZFA:0001497
Synonyms: simple cuboidal epithelia
Parent terms: is a unilaminar epithelium
Aspect: zebrafish anatomy

Genes whose perturbation gives this phenotype (1):
- tnnt2a (troponin T type 2a (cardiac)): (displaced) sqet11Et + MO1-tnnt2a ZDB-PUB-090112-10; (displaced) sqet33D10Et + MO1-tnnt2a (AB) ZDB-PUB-090112-10
